Organism: Homo sapiens
Source: Harmonizome dataset Pathway Commons Protein-Protein Interactions
Set type: interacting protein
Association: protein-protein associations from low-throughput or high-throughput protein-protein interaction data
Measurement: association by data aggregation

Genes (128):
KRT14, ZNF232, PLA2G4F, TIAM1, SACS, OR3A2, KRT6B, SH3BP5, ALB, PALB2, SCAF1, SCN5A, APOE, MIA2, RYR2, F2, DERL1, CFB, TSC22D1, APOA4, KRT13, AHSG, AGA, KRT5, MYL4,
DMD, ST13, OR2T6, TTN, HP, PHC3, CST3, MYLK3, NCOA3, ITIH1, KRT9, CLCA2, CDCP1, PRSS3P2, CABLES1, DCD, PDZRN4, PEG3, DDB1, GRAP2, LAT, PF4V1, CEP44, CROT, ITGA2,
SETX, CHKB, DGKG, CFH, SERPING1, QTRT2, SLC9A8, SORBS3, C4A, PLAG1, EXOC6, RLF, IGHG1, SPATA31A7, KLK3, APOC2, UBC, GCN1, ITGB5, PCED1B, SLC1A5, CDC45, CRB1, AP1M1, PCDH1,
GJC2, GFAP, IGKC, TLN2, TRAPPC11, APOC3, GABBR1, KRT6A, CNOT1, KRT1, ADRA1B, AP4E1, SPAST, ATM, SLC25A13, GARIN5B, APOC1, CAMTA1, HBA2, LDB3, F7, TTR, CACNA1I, RANBP3, THRAP3,
FN1, KRT10, HPX, PPBP, SGO2, JARID2, PRSS3, IGDCC4, AMPD3, RESF1, GSN, CFD, NPHS1, FGA, NLRC4, KIAA0232, APOA1, OBSL1, DICER1, OR8D2, SLA2, RANBP2, KCNMA1, ETF1, TTPAL,
KRT16, PDE4B, APOA2

Gene list: ZNF292
zinc finger protein 292.  (NCBI Entrez Gene Database, 23036)
Link: http://www.ncbi.nlm.nih.gov/gene/23036
